Amex_405, allen brain
Homo sapiens, Human Reference Atlas ASCT+B tables

Located in: gray matter of forebrain
Organ: allen brain
References: Siletti, Kimberly et al. 2022. "Transcriptomic diversity of cell types across the adult human brain." bioRxiv. https://doi.org/10.1101/2022.10.12.511898; https://doi.org/10.1101/2022.10.12.511898

Gene markers (5):
CDH13, MEIS2, NDST4, PRLR, RXFP1
